Organism: Danio rerio
Source: FishEnrichr library Phenotype GeneRIF Predicted zscore
Set type: genes predicted for the term from their co-expression with genes already linked to it

Genes (94):
ahctf1 ahi1 ajuba akt2 alcamb aldh1a2 amotl2a aspm aurka brca2 ca15b caprin2 cdh2 cdkl1 cemip2 cep290 cep72 cetn4 cfap53 csnk1da ctnna1 daw1 dmrt1 dnaaf4 dnmt1
dock1 drc4 dusp6 dysf ehd1b elavl2 ephb4b esco2 fbn3 fgfr1a flii flncb fn1a foxj1a frem1b gfpt1 gli2b gspt1l heatr1 heg1 hells hmcn2 hmmr igf2bp1 irag2
itga5 itpr3 jmjd6 kdm6ba kif11 kif17 krt8 lama1 lamb1a mid1ip1l mkks mmp15b myh10 myh9a mylipa myo18ab notch1b nucleolin nus1 nusap1 pard6gb piwil1 plk1 plxnb2a.1 ptch2
rab11a rab8a racgap1 rock2a ruvbl2 sass6 scrib sec24d slc25a25a slc2a10 sptan1 stk36 sycp1 tcf3a tnpo2a top2a urb2 vangl2 vclb

Gene set: oogenesis
